Cell type: Subcapsular Dendritic Cell, spleen
Species: Homo sapiens
Database: Human Reference Atlas ASCT+B tables
Located in: Subcapsule
Organ: spleen
References: https://doi.org/10.1111/j.1365-2249.2008.03734.x

Protein markers (3):
CD11c+, CD123+, CD83+
